Organism: Homo sapiens
Source: GenCC gene-disease validity submissions

Genes (1):
- GHR (growth hormone receptor): strong (autosomal dominant, Labcorp Genetics (formerly Invitae)) PMID:7565946 PMID:9140387; supportive (unknown, Orphanet); strong (autosomal dominant, PanelApp Australia) PMID:1999489 PMID:7565946

Disease: short stature due to partial GHR deficiency
Identifier: MONDO:0011420
